DNA translocase activity
Schizosaccharomyces pombe, Gene Ontology annotations

Generation of movement along a single- or double-stranded DNA molecule, driven by ATP hydrolysis.

Identifier: GO:0015616
Parent terms: is a ATP-dependent activity, acting on DNA
Aspect: molecular function
Evidence codes: IBA biological aspect of ancestor; TAS traceable author statement

Genes annotated directly (4):
- cut14 (condensin complex SMC subunit Smc2): enables, TAS PMID:28882993
- cut3 (condensin complex SMC subunit Smc4): enables, TAS PMID:28882993
- rad54 (DNA repair protein): enables, IBA
- rdh54 (ATP-dependent DNA translocase Rdh54): enables, IBA
